Organism: Homo sapiens
Source: MSigDB 2026.2.Hs, GO molecular function

Members (11):
- SMYD3 (SET and MYND domain containing 3)
- SMYD2 (SET and MYND domain containing 2)
- PRDM9 (PR/SET domain 9)
- SETMAR (SET and mariner transposase domain methyltransferase)
- SETD5 (SET domain containing 5)
- NSD3 (nuclear receptor binding SET domain protein 3)
- NSD2 (nuclear receptor binding SET domain protein 2)
- ASH1L (ASH1 like histone lysine methyltransferase)
- SMYD5 (SMYD family member 5)
- SETD2 (SET domain containing 2, histone lysine methyltransferase)
- NSD1 (nuclear receptor binding SET domain protein 1)

Gene set: GOMF_HISTONE_H3K36_METHYLTRANSFERASE_ACTIVITY
histone H3K36 methyltransferase activity
Exact source: GO:0046975
